Organism: Homo sapiens
Source: miEAA, GO Annotations indirect mature

microRNAs (518):
hsa-let-7a-5p, hsa-let-7b-5p, hsa-let-7c-3p, hsa-let-7c-5p, hsa-let-7d-5p, hsa-let-7e-5p, hsa-let-7f-5p, hsa-let-7g-5p, hsa-let-7i-5p, hsa-miR-1-3p, hsa-miR-100-5p, hsa-miR-103a-2-5p, hsa-miR-105-5p, hsa-miR-106a-3p, hsa-miR-106a-5p, hsa-miR-106b-3p, hsa-miR-106b-5p, hsa-miR-1181, hsa-miR-1182, hsa-miR-1183, hsa-miR-1185-5p, hsa-miR-1197, hsa-miR-1205, hsa-miR-1207-5p, hsa-miR-1208,
hsa-miR-122-5p, hsa-miR-1227-5p, hsa-miR-1229-3p, hsa-miR-1234-3p, hsa-miR-1236-3p, hsa-miR-124-3p, hsa-miR-1245b-3p, hsa-miR-1250-3p, hsa-miR-1252-5p, hsa-miR-1253, hsa-miR-1255a, hsa-miR-1255b-5p, hsa-miR-125a-3p, hsa-miR-125a-5p, hsa-miR-125b-5p, hsa-miR-126-5p, hsa-miR-1264, hsa-miR-1267, hsa-miR-127-5p, hsa-miR-1270, hsa-miR-1272, hsa-miR-1275, hsa-miR-1277-5p, hsa-miR-128-1-5p, hsa-miR-128-2-5p,
hsa-miR-128-3p, hsa-miR-1285-3p, hsa-miR-1286, hsa-miR-1287-3p, hsa-miR-129-5p, hsa-miR-1291, hsa-miR-1294, hsa-miR-1296-3p, hsa-miR-1301-5p, hsa-miR-1303, hsa-miR-130a-3p, hsa-miR-130b-3p, hsa-miR-137-3p, hsa-miR-138-1-3p, hsa-miR-140-5p, hsa-miR-141-3p, hsa-miR-142-5p, hsa-miR-1468-3p, hsa-miR-148a-3p, hsa-miR-148b-3p, hsa-miR-149-5p, hsa-miR-152-3p, hsa-miR-153-5p, hsa-miR-155-5p, hsa-miR-15a-5p,
hsa-miR-15b-3p, hsa-miR-15b-5p, hsa-miR-16-5p, hsa-miR-17-5p, hsa-miR-181a-2-3p, hsa-miR-181b-5p, hsa-miR-183-5p, hsa-miR-184, hsa-miR-185-5p, hsa-miR-186-3p, hsa-miR-186-5p, hsa-miR-18a-5p, hsa-miR-1909-3p, hsa-miR-190a-3p, hsa-miR-1910-3p, hsa-miR-192-5p, hsa-miR-193b-3p, hsa-miR-194-3p, hsa-miR-195-5p, hsa-miR-199a-3p, hsa-miR-19a-3p, hsa-miR-19b-3p, hsa-miR-200a-3p, hsa-miR-200b-3p, hsa-miR-200c-3p,
hsa-miR-202-3p, hsa-miR-205-3p, hsa-miR-205-5p, hsa-miR-2053, hsa-miR-208a-5p, hsa-miR-208b-5p, hsa-miR-20a-5p, hsa-miR-20b-5p, hsa-miR-211-3p, hsa-miR-214-3p, hsa-miR-215-3p, hsa-miR-215-5p, hsa-miR-217-5p, hsa-miR-218-5p, hsa-miR-22-3p, hsa-miR-222-3p, hsa-miR-223-5p, hsa-miR-2276-5p, hsa-miR-2278, hsa-miR-2392, hsa-miR-24-3p, hsa-miR-25-3p, hsa-miR-2682-3p, hsa-miR-26b-5p, hsa-miR-27a-3p,
hsa-miR-27a-5p, hsa-miR-27b-5p, hsa-miR-296-5p, hsa-miR-298, hsa-miR-302a-3p, hsa-miR-302b-3p, hsa-miR-302b-5p, hsa-miR-302c-3p, hsa-miR-302c-5p, hsa-miR-302d-3p, hsa-miR-302d-5p, hsa-miR-302e, hsa-miR-3064-3p, hsa-miR-3064-5p, hsa-miR-30a-3p, hsa-miR-30b-5p, hsa-miR-30c-5p, hsa-miR-30d-3p, hsa-miR-30e-3p, hsa-miR-3127-3p, hsa-miR-3133, hsa-miR-3135b, hsa-miR-3137, hsa-miR-3150a-5p, hsa-miR-3150b-3p,
hsa-miR-3150b-5p, hsa-miR-3152-5p, hsa-miR-3153, hsa-miR-3160-5p, hsa-miR-3164, hsa-miR-3179, hsa-miR-3185, hsa-miR-3187-3p, hsa-miR-3187-5p, hsa-miR-32-5p, hsa-miR-320a-3p, hsa-miR-328-5p, hsa-miR-330-3p, hsa-miR-331-5p, hsa-miR-335-3p, hsa-miR-335-5p, hsa-miR-33a-5p, hsa-miR-342-5p, hsa-miR-345-3p, hsa-miR-34a-5p, hsa-miR-34b-3p, hsa-miR-34c-5p, hsa-miR-3529-3p, hsa-miR-3605-5p, hsa-miR-3609,
hsa-miR-3616-5p, hsa-miR-3622b-5p, hsa-miR-3660, hsa-miR-3662, hsa-miR-3667-3p, hsa-miR-367-5p, hsa-miR-3671, hsa-miR-3672, hsa-miR-3675-5p, hsa-miR-3679-5p, hsa-miR-3682-3p, hsa-miR-3682-5p, hsa-miR-3689d, hsa-miR-369-3p, hsa-miR-3714, hsa-miR-372-3p, hsa-miR-373-3p, hsa-miR-374b-3p, hsa-miR-374b-5p, hsa-miR-378g, hsa-miR-379-3p, hsa-miR-380-3p, hsa-miR-3924, hsa-miR-3926, hsa-miR-3928-5p,
hsa-miR-410-3p, hsa-miR-411-3p, hsa-miR-424-5p, hsa-miR-4252, hsa-miR-4253, hsa-miR-4261, hsa-miR-4263, hsa-miR-4270, hsa-miR-4274, hsa-miR-4276, hsa-miR-4279, hsa-miR-4287, hsa-miR-429, hsa-miR-4294, hsa-miR-4306, hsa-miR-431-5p, hsa-miR-4316, hsa-miR-4330, hsa-miR-4418, hsa-miR-4421, hsa-miR-4422, hsa-miR-4423-5p, hsa-miR-4432, hsa-miR-4434, hsa-miR-4435,
hsa-miR-4436a, hsa-miR-4441, hsa-miR-4447, hsa-miR-4454, hsa-miR-4458, hsa-miR-4463, hsa-miR-4469, hsa-miR-4472, hsa-miR-4480, hsa-miR-4482-3p, hsa-miR-4486, hsa-miR-4490, hsa-miR-4495, hsa-miR-4496, hsa-miR-449a, hsa-miR-449b-5p, hsa-miR-4500, hsa-miR-4509, hsa-miR-450a-1-3p, hsa-miR-4516, hsa-miR-4517, hsa-miR-4519, hsa-miR-451b, hsa-miR-452-5p, hsa-miR-4524a-3p,
hsa-miR-4524a-5p, hsa-miR-4524b-3p, hsa-miR-4524b-5p, hsa-miR-4525, hsa-miR-4526, hsa-miR-4531, hsa-miR-4539, hsa-miR-455-3p, hsa-miR-4635, hsa-miR-4639-5p, hsa-miR-4642, hsa-miR-4644, hsa-miR-4651, hsa-miR-4664-5p, hsa-miR-4665-5p, hsa-miR-4667-3p, hsa-miR-4668-5p, hsa-miR-4670-3p, hsa-miR-4678, hsa-miR-4680-5p, hsa-miR-4683, hsa-miR-4685-3p, hsa-miR-4688, hsa-miR-4691-5p, hsa-miR-4693-3p,
hsa-miR-4701-5p, hsa-miR-4712-3p, hsa-miR-4715-3p, hsa-miR-4719, hsa-miR-4723-5p, hsa-miR-4732-5p, hsa-miR-4735-5p, hsa-miR-4744, hsa-miR-4762-5p, hsa-miR-4774-3p, hsa-miR-4774-5p, hsa-miR-4775, hsa-miR-4784, hsa-miR-4794, hsa-miR-4795-3p, hsa-miR-4796-3p, hsa-miR-4796-5p, hsa-miR-4799-5p, hsa-miR-4803, hsa-miR-484, hsa-miR-486-3p, hsa-miR-486-5p, hsa-miR-494-3p, hsa-miR-496, hsa-miR-497-3p,
hsa-miR-497-5p, hsa-miR-499a-3p, hsa-miR-499b-3p, hsa-miR-5000-3p, hsa-miR-5010-5p, hsa-miR-5011-5p, hsa-miR-503-5p, hsa-miR-505-3p, hsa-miR-508-5p, hsa-miR-509-3-5p, hsa-miR-509-5p, hsa-miR-511-3p, hsa-miR-512-3p, hsa-miR-512-5p, hsa-miR-513b-5p, hsa-miR-515-5p, hsa-miR-5187-5p, hsa-miR-5189-5p, hsa-miR-518a-5p, hsa-miR-5192, hsa-miR-5193, hsa-miR-5195-5p, hsa-miR-519d-3p, hsa-miR-519d-5p, hsa-miR-519e-5p,
hsa-miR-520a-3p, hsa-miR-520b-3p, hsa-miR-520c-3p, hsa-miR-520d-3p, hsa-miR-520e-3p, hsa-miR-520f-3p, hsa-miR-520f-5p, hsa-miR-526b-3p, hsa-miR-526b-5p, hsa-miR-527, hsa-miR-539-5p, hsa-miR-548ah-5p, hsa-miR-548aj-5p, hsa-miR-548an, hsa-miR-548ao-5p, hsa-miR-548aw, hsa-miR-548ax, hsa-miR-548az-5p, hsa-miR-548c-3p, hsa-miR-548e-5p, hsa-miR-548f-5p, hsa-miR-548g-5p, hsa-miR-548n, hsa-miR-548s, hsa-miR-548t-5p,
hsa-miR-548x-5p, hsa-miR-552-5p, hsa-miR-556-5p, hsa-miR-5579-3p, hsa-miR-5580-5p, hsa-miR-5590-3p, hsa-miR-561-3p, hsa-miR-5681b, hsa-miR-569, hsa-miR-5695, hsa-miR-5696, hsa-miR-5698, hsa-miR-5699-3p, hsa-miR-5701, hsa-miR-5703, hsa-miR-571, hsa-miR-573, hsa-miR-576-3p, hsa-miR-576-5p, hsa-miR-577, hsa-miR-578, hsa-miR-579-3p, hsa-miR-585-5p, hsa-miR-588, hsa-miR-590-3p,
hsa-miR-593-3p, hsa-miR-605-3p, hsa-miR-605-5p, hsa-miR-607, hsa-miR-608, hsa-miR-6083, hsa-miR-612, hsa-miR-6126, hsa-miR-6132, hsa-miR-615-3p, hsa-miR-620, hsa-miR-622, hsa-miR-624-3p, hsa-miR-625-5p, hsa-miR-629-3p, hsa-miR-642a-5p, hsa-miR-643, hsa-miR-646, hsa-miR-649, hsa-miR-6501-5p, hsa-miR-6502-5p, hsa-miR-6504-5p, hsa-miR-6507-3p, hsa-miR-6507-5p, hsa-miR-6509-5p,
hsa-miR-651-3p, hsa-miR-6511a-5p, hsa-miR-6512-3p, hsa-miR-6515-3p, hsa-miR-660-3p, hsa-miR-664a-5p, hsa-miR-664b-3p, hsa-miR-668-3p, hsa-miR-6720-5p, hsa-miR-6721-5p, hsa-miR-6722-3p, hsa-miR-6724-5p, hsa-miR-6733-5p, hsa-miR-6734-3p, hsa-miR-6736-3p, hsa-miR-6737-5p, hsa-miR-6739-5p, hsa-miR-6743-5p, hsa-miR-6747-5p, hsa-miR-6748-3p, hsa-miR-6749-3p, hsa-miR-6754-5p, hsa-miR-6756-3p, hsa-miR-6756-5p, hsa-miR-6757-3p,
hsa-miR-6757-5p, hsa-miR-6759-3p, hsa-miR-6760-3p, hsa-miR-6762-5p, hsa-miR-6766-5p, hsa-miR-6773-3p, hsa-miR-6773-5p, hsa-miR-6775-3p, hsa-miR-6777-3p, hsa-miR-6781-3p, hsa-miR-6792-3p, hsa-miR-6795-5p, hsa-miR-6798-3p, hsa-miR-6800-5p, hsa-miR-6802-5p, hsa-miR-6806-3p, hsa-miR-6807-3p, hsa-miR-6812-5p, hsa-miR-6815-5p, hsa-miR-6817-3p, hsa-miR-6818-3p, hsa-miR-6819-5p, hsa-miR-6820-3p, hsa-miR-6821-5p, hsa-miR-6822-3p,
hsa-miR-6825-5p, hsa-miR-6828-5p, hsa-miR-6830-3p, hsa-miR-6831-3p, hsa-miR-6832-5p, hsa-miR-6835-3p, hsa-miR-6835-5p, hsa-miR-6836-3p, hsa-miR-6836-5p, hsa-miR-6838-5p, hsa-miR-6845-5p, hsa-miR-6849-3p, hsa-miR-6851-5p, hsa-miR-6860, hsa-miR-6862-5p, hsa-miR-6864-3p, hsa-miR-6864-5p, hsa-miR-6865-5p, hsa-miR-6867-3p, hsa-miR-6868-3p, hsa-miR-6870-5p, hsa-miR-6873-3p, hsa-miR-6877-5p, hsa-miR-6881-5p, hsa-miR-6882-3p,
hsa-miR-6885-5p, hsa-miR-6887-3p, hsa-miR-6887-5p, hsa-miR-6892-3p, hsa-miR-6894-5p, hsa-miR-6895-3p, hsa-miR-7-5p, hsa-miR-7106-5p, hsa-miR-7107-5p, hsa-miR-7109-5p, hsa-miR-7110-3p, hsa-miR-7111-5p, hsa-miR-7113-3p, hsa-miR-7154-3p, hsa-miR-7155-5p, hsa-miR-7159-3p, hsa-miR-744-3p, hsa-miR-7515, hsa-miR-760, hsa-miR-764, hsa-miR-765, hsa-miR-766-5p, hsa-miR-7847-3p, hsa-miR-7853-5p, hsa-miR-7976,
hsa-miR-8055, hsa-miR-8057, hsa-miR-8063, hsa-miR-8084, hsa-miR-8087, hsa-miR-8485, hsa-miR-888-3p, hsa-miR-892c-3p, hsa-miR-9-3p, hsa-miR-9-5p, hsa-miR-92a-3p, hsa-miR-92b-3p, hsa-miR-93-5p, hsa-miR-940, hsa-miR-942-5p, hsa-miR-944, hsa-miR-9500, hsa-miR-98-5p

microRNA set: osteoclast differentiation (GO:0030316)
